# PRDM2

Organism: Homo sapiens
Source: miEAA, NPInter mature

microRNAs (90):
- hsa-miR-30d-3p
- hsa-miR-524-3p
- hsa-miR-3140-3p
- hsa-miR-1275
- hsa-miR-520a-3p
- hsa-miR-7-1-3p
- hsa-miR-526b-3p
- hsa-miR-382-3p
- hsa-miR-3190-5p
- hsa-miR-144-3p
- hsa-miR-4251
- hsa-miR-656-3p
- hsa-miR-96-3p
- hsa-miR-187-3p
- hsa-miR-525-3p
- hsa-miR-3065-3p
- hsa-miR-520f-3p
- hsa-miR-606
- hsa-miR-3132
- hsa-miR-146a-3p
- hsa-miR-520d-3p
- hsa-miR-885-3p
- hsa-miR-580-3p
- hsa-miR-1224-3p
- hsa-miR-541-3p
- hsa-miR-4272
- hsa-miR-20a-3p
- hsa-miR-323b-3p
- hsa-miR-183-3p
- hsa-miR-4307
- hsa-miR-4283
- hsa-miR-519d-3p
- hsa-miR-3128
- hsa-miR-1237-3p
- hsa-miR-7-2-3p
- hsa-miR-219a-1-3p
- hsa-miR-374b-3p
- hsa-miR-29a-3p
- hsa-miR-4257
- hsa-miR-29b-2-5p
- hsa-miR-146b-3p
- hsa-miR-2052
- hsa-miR-136-3p
- hsa-miR-513a-3p
- hsa-miR-501-3p
- hsa-miR-4458
- hsa-miR-16-2-3p
- hsa-miR-1283
- hsa-miR-196b-3p
- hsa-miR-106a-3p
- hsa-miR-17-3p
- hsa-miR-30a-3p
- hsa-miR-424-3p
- hsa-miR-138-1-3p
- hsa-miR-196a-3p
- hsa-miR-1271-5p
- hsa-miR-3202
- hsa-miR-185-3p
- hsa-miR-98-5p
- hsa-miR-4260
- hsa-miR-93-3p
- hsa-miR-19a-3p
- hsa-miR-3119
- hsa-miR-202-3p
- hsa-miR-4282
- hsa-miR-21-3p
- hsa-miR-106b-3p
- hsa-miR-3158-3p
- hsa-miR-29b-1-5p
- hsa-miR-4500
- hsa-miR-16-1-3p
- hsa-miR-19b-2-5p
- hsa-miR-570-3p
- hsa-miR-30e-3p
- hsa-miR-637
- hsa-miR-195-3p
- hsa-miR-495-3p
- hsa-miR-1252-5p
- hsa-miR-589-3p
- hsa-miR-3159
- hsa-miR-20b-3p
- hsa-miR-573
- hsa-miR-4275
- hsa-miR-335-3p
- hsa-miR-302a-3p
- hsa-miR-19b-1-5p
- hsa-miR-374a-3p
- hsa-miR-205-3p
- hsa-miR-379-3p
- hsa-miR-197-3p
